alpha-2-plasmin inhibitor deficiency
Rattus norvegicus, Rat Genome Database disease ontology annotations

A hemorrhagic disease that has material basis in mutation in the PLI gene. It is characterized by a hemorrhagic tendency presenting from childhood with prolonged bleeding and ecchymoses following minor trauma and spontaneous bleeding episodes.

Identifier: DOID:0060601
Synonyms: antiplasmin deficiency; anti-plasmin deficiency, congenital; antiplasmin deficiency, congenital; plasmin inhibitor deficiency; SERPINF2-related condition
Parent terms: is a autosomal recessive disease; is a hemorrhagic disease
Evidence codes: ISO sequence orthology; ISS sequence or structural similarity

Genes annotated directly (1):
- Serpinf2 (serpin family F member 2): ISO from CTD; ISO from OMIM; ISO from ClinVar PMID:25741868; 1 more
